Organism: Homo sapiens
Source: ChEA3 tissue library, osteoblast
Content: genes co-expressed with the factor in samples of this tissue

Co-expressed genes (300):
UGGT2, CMKLR2, CPEB4, APBB2, LMBRD2, GFPT1, COL5A1, SESN2, FNDC3B, RAB3GAP2, HLCS, VPS37A, DCUN1D4, ATP7A, CARS1, SKIL, KLHL28, CYP2R1, CHST3, CLIP1, RELCH, CLTCL1, SLC39A6, EPRS1, ZNF773,
CLCN3, SEL1L3, PDCD6IP, CASK, HSPA13, CLDN12, EXOC1, AAK1, KDM7A, PTPDC1, RAB10, ATF6, TMEM181, GARS1, AKAP10, RIOK3, UNC5B, PRKAB2, TTC13, MIA2, LMLN, CHM, SNX25, GZF1, LEMD3,
LONRF1, AMMECR1, RNF6, TMEM260, ITGAV, RAB6A, FN1, BRAF, USP40, UBE3A, KDM4A, ZNF525, SEL1L, HMBOX1, SLC39A9, FBXO42, DYNLT3, RIC1, FAM114A2, XPOT, ZXDB, RHBDD1, SPIRE1, PICALM, GPR135,
CRYBG3, GRB10, ATOSB, CCSER2, AP4E1, GPBP1L1, TM9SF2, HOMER1, SGPP1, ZNF25, MFSD1, AKAP9, COG5, RAB11FIP5, TLR6, TRIP11, ZNF518A, ZNF41, DHX32, VLDLR, PTAR1, VIPAS39, ATP10D, LRP12, FSCN2,
TRPC1, ATRN, HEATR5B, ADAMTS6, WDR41, NAV1, TMED7, ZNF699, MIGA1, RCAN1, TTC3P1, JKAMP, SLC31A1, EDEM3, LNPK, WDR44, GPATCH2L, SCAMP1, CLN8, TAS2R14, SLC2A3, CDK13, KDM5B, MTDH, RUSC2,
RBAK, MAN1B1, TRIB3, USO1, PGM3, ZDHHC21, ZMYM2, URI1, SETD7, SLC30A6, GPR155, ITGB5, MAP4K5, GCC1, GATA6, ANO10, KDM4C, PPP3CC, DNAJC3, ZNF140, KIDINS220, ANKIB1, TMCC1, MYO5A, CHIC1,
ZDBF2, GOLGA1, IARS1, DNAJC1, UBR3, COP1, RNMT, UTP14C, BACH1, SPTLC1, DNAJC16, VKORC1L1, ZNF329, ZNF134, ZMYM6, FKBP15, RLF, CDYL, RAD17, NEK7, PMEPA1, SYNE1, ZNF770, SKIC3, ZNF841,
ZNF18, SLC35E1, SLC30A9, RAPGEF2, ARHGEF2, OSBPL8, DORIP1, PIK3CA, DTWD2, PARG, DOCK7, EDEM1, KLHDC10, DGKI, ZNF800, EPDR1, RP11-113D6.10, STAM, CHD9, NARS1, ZNF148, ACVR1, RALGAPA2, TUBE1, IBTK,
MTMR9, MAPK6, FAT1, BRD10, NRBF2, SPRY3, PIGN, AFF4, WDR47, NEMF, SDAD1P1, COBLL1, TMEM267, AVL9, CLOCK, RAB2B, IFRD1, ZNF14, LRP2BP, LIMS1, SHOC2, CNEP1R1, MINDY3, RASSF9, RNF216P1,
PAPPA2, ZFYVE9, SRGAP2C, ZNF708, TXNRD3, KIF16B, LMF1, ATXN1, CA13, PLA2G12A, HERPUD1, ZBTB41, HAPSTR1, KCNAB1, SRPK2, MICU3, ZNF12, GNAQ, PCNX1, CTBS, DNAJB14, BTBD7, RNF217, PLGLB1, TMEM268,
ARHGEF6, GNA13, CEBPG, TFRC, CSGALNACT2, SLC33A1, ZNF260, CUX1, ELMOD2, CDKN2B, CRPPA, GALC, COL5A2, INO80D, RNF111, DERL1, GSK3B, SEC61A1, ATAD1, RNF41, DNAJC10, EVI5, CAMSAP2, DYM, KLF7,
CARNMT1, AC063976.7, DNAJB9, RNF14, ZBTB1, YEATS2, VCPIP1, SLC41A2, SEC31A, MTMR7, MANEA, LARP6, STT3B, SLC15A4, CTH, FAP, LMTK2, TTC3, SOS2, MAP3K2, TET2, WDFY3, BICD2, PHF20L1, KLC1

Transcription factor: MXD1 (MAX dimerization protein 1)
